Organism: Homo sapiens
Source: miEAA, NPInter mature

microRNAs (1):
hsa-miR-193b-3p

microRNA set: ACBD6
